# URINARY BLADDER CANCER CELL

Organism: Homo sapiens
Source: Enrichr library TISSUES Curated 2025
Set type: genes or proteins expressed in a tissue or cell type
Resource: https://tissues.jensenlab.org/Search

Genes (9):
- DSC3 (desmocollin 3)
- STAU2 (staufen double-stranded RNA binding protein 2)
- UPK2 (uroplakin 2)
- NANOGP8 (Nanog homeobox retrogene P8)
- IGFBP7 (insulin like growth factor binding protein 7)
- CAPNS2 (calpain small subunit 2)
- CD40 (CD40 molecule)
- DEPDC1 (DEP domain containing 1)
- TGFB1 (transforming growth factor beta 1)
